Cyproheptadine
Homo sapiens, Harmonizome dataset CTD Gene-Chemical Interactions

The product resulting from the formal oxidative coupling of position 5 of 5H-dibenzo[a,d]cycloheptene with position 4 of 1-methylpiperidine resulting in the formation of a double bond between the two fragments. It is a sedating antihistamine with antimuscarinic and calcium-channel blocking actions. It is used (particularly as the hydrochloride sesquihydrate) for the relief of allergic conditions including rhinitis, conjunctivitis due to inhalant allergens and foods, urticaria and angioedema, and in pruritic skin disorders. Unlike other antihistamines, it is also a seratonin receptor antagonist, making it useful in conditions such as vascular headache and anorexia. (Chemical Entities of Biological Interest Ontology, CHEBI_4046)

Link: http://ctdbase.org/detail.go?type=chem&acc=D003533
Set type: chemical
Association: gene-chemical associations by manual literature curation
Measurement: association by literature curation

Genes (7):
GH1, HTR7, KCNN2, POMC, PRL, SLC22A2, SLC22A5
